Organism: Rattus norvegicus
Source: Gene Ontology annotations
Aspect: biological process
Evidence codes: IDA direct assay; IEA electronic annotation; ISO sequence orthology

Genes annotated directly (2):
- Atoh1 (atonal bHLH transcription factor 1): involved in, IEA; ISO
- Pitx3 (paired-like homeodomain 3): involved in, IDA PMID:18385323

Further genes annotated to more specific terms (61):
- Sirt2 (sirtuin 2)
- Cntfr (ciliary neurotrophic factor receptor)
- Ntm (neurotrimin)
- Nog (noggin)
- Kdm4a (lysine demethylase 4A)
- Dab1 (DAB adaptor protein 1)
- Hes5 (hes family bHLH transcription factor 5)
- Bmp4 (bone morphogenetic protein 4)
- Dlx1 (distal-less homeobox 1)
- Ptn (pleiotrophin)
- Nf1 (neurofibromin 1)
- Trem2 (triggering receptor expressed on myeloid cells 2)
- Atf5 (activating transcription factor 5)
- Dusp10 (dual specificity phosphatase 10)
- Lingo1 (leucine rich repeat and Ig domain containing 1)
- Cntf (ciliary neurotrophic factor)
- Mycn (MYCN proto-oncogene, bHLH transcription factor)
- Drd3 (dopamine receptor D3)
- Fgfr3 (fibroblast growth factor receptor 3)
- Gpr37l1 (G protein-coupled receptor 37-like 1)
- Mir146a (microRNA 146a)
- Tspo (translocator protein)
- Gdpd2 (glycerophosphodiester phosphodiesterase domain containing 2)
- Ascl2 (achaete-scute family bHLH transcription factor 2)
- Sox10 (SRY-box transcription factor 10)
- Dll3 (delta like canonical Notch ligand 3)
- Tmem98 (transmembrane protein 98)
- Ctnnb1 (catenin beta 1)
- Mbd1 (methyl-CpG binding domain protein 1)
- Ski (Ski proto-oncogene)
- Hmga2 (high mobility group AT-hook 2)
- Nr2e1 (nuclear receptor subfamily 2, group E, member 1)
- Hes1 (hes family bHLH transcription factor 1)
- Mfn2 (mitofusin 2)
- Adcyap1 (adenylate cyclase activating polypeptide 1)
- Daam2 (dishevelled associated activator of morphogenesis 2)
- Nkx6-1 (NK6 homeobox 1)
- Abcc8 (ATP binding cassette subfamily C member 8)
- Cdkn2b (cyclin-dependent kinase inhibitor 2B)
- Negr1 (neuronal growth regulator 1)
- Fas (Fas cell surface death receptor)
- Cysltr2 (cysteinyl leukotriene receptor 2)
- Lin28a (lin-28 RNA binding posttranscriptional regulator A)
- F2 (coagulation factor II, thrombin)
- Notch1 (notch receptor 1)
- Ntrk3 (neurotrophic receptor tyrosine kinase 3)
- Id4 (inhibitor of DNA binding 4)
- Idh2 (isocitrate dehydrogenase (NADP(+)) 2)
- Dlx2 (distal-less homeobox 2)
- Opcml (opioid binding protein/cell adhesion molecule-like)
- Iglon5 (IgLON family member 5)
- Nr1d1 (nuclear receptor subfamily 1, group D, member 1)
- Ldlr (low density lipoprotein receptor)
- Nkx6-2 (NK6 homeobox 2)
- Id2 (inhibitor of DNA binding 2)
- Sox11 (SRY-box transcription factor 11)
- Mecp2 (methyl CpG binding protein 2)
- Dicer1 (dicer 1 ribonuclease III)
- Mir182 (microRNA 182)
- Cers2 (ceramide synthase 2)
- Rnf10 (ring finger protein 10)

GO term: negative regulation of gliogenesis
Any process that stops, prevents, or reduces the frequency, rate or extent of gliogenesis, the formation of mature glia.
Identifier: GO:0014014
Synonyms: down regulation of gliogenesis; down-regulation of gliogenesis; downregulation of gliogenesis
Parent terms: is a regulation of gliogenesis; is a negative regulation of neurogenesis
Regulates: negatively regulates gliogenesis
Child terms with annotated genes: negative regulation of glial cell differentiation (36); negative regulation of glial cell proliferation (24); negative regulation of oligodendrocyte progenitor proliferation (4)
